Compounds and their targets, DGIdb
Organism: Homo sapiens

Benzodihydroisofuran derivative 1: PRCP (TTD)
Benzodihydroisofuran derivative 2: PRCP (TTD)
Cyclohexane carboxamide derivative 1: PRCP (TTD)
Cyclopentane carboxamide derivative 1: PRCP (TTD)
Cyclopentane carboxamide derivative 2: PRCP (TTD)
Piperidinyl pyrazole derivative 2: PRCP (TTD)
Piperidinyl triazole derivative 1: PRCP (TTD)
Piperidinyl triazole derivative 2: PRCP (TTD)
Pyrrolidine carboxamide derivative 2: PRCP (TTD)
Piperidinyl pyrazole derivative 1: PRCP (TTD)
Piperidinyl triazole derivative 6: PRCP (TTD)
Proline amide derivative 1: PRCP (TTD)
COMPOUND 35 [PMID: 24157366]: PRCP (inhibitor; GuideToPharmacology)
OBILTOXAXIMAB: PRDX1 (binder; ChEMBL)
RAXIBACUMAB: PRDX1 (binder; ChEMBL)
AVP-21D9: PRDX1 (inhibitor; ChEMBL)
MDX-1303: PRDX1 (inhibitor; ChEMBL)
Diterpene triepoxide derivative 1: PRDX5 (TTD)
ONO-1603: PREP (TTD)
LATIGLUTENASE: PREP (TTD)
S-17092-1: PREP (TTD)
ARI-3531: PREP (inhibitor; GuideToPharmacology)
S 17092: PREP (inhibitor; GuideToPharmacology)
COMPOUND 16 [PMID: 31525966]: PRF1 (inhibitor; GuideToPharmacology)
TCMDC-124245: PRKAA1 (DTC)
PENTOSTATIN: PRKAA1 (NCI); ADA (inhibitor; ChEMBL, GuideToPharmacology, TEND, TTD, TdgClinicalTrial)
ADENOSINE DEAMINASE INHIBITOR: PRKAA1 (NCI); DNTT (NCI)
HL010183: PRKAA2 (DTC); MTOR (DTC)
IMEGLIMIN: PRKAA2 (TTD)
LIXUMISTAT ACETATE: PRKAA2 (TTD)
MB-11055: PRKAA2 (TTD)
MT47-100: PRKAB2 (modulator; GuideToPharmacology); PRKAB1 (activator; GuideToPharmacology)
TRISMETHOXYRESVERATROL: PRKCA (DTC)
REDIOCIDE A: PRKCA (DTC); GCGR (DTC)
PMID28460551-Compound-3: PRKCA (TTD)
APRINOCARSEN: PRKCA (antisense oligonucleotide; TALC); BCL2 (NCI)
RUBOXISTAURIN HYDROCHLORIDE: PRKCB (TTD)
LY333531: PRKCB (TTD); PDF (TTD)
BISINDOLYLMALEIMIDE IV: PRKCB (inhibitor; GuideToPharmacology)
PKCBETA INHIBITOR: PRKCB (inhibitor; GuideToPharmacology)
